Organism: Homo sapiens
Source: Harmonizome dataset HuGE Navigator Gene-Phenotype Associations
Set type: phenotype
Association: gene-phenotype associations by automated GWAS curation
Measurement: genetic association by text-mining

Genes (53):
- LDLR (low density lipoprotein receptor)
- DRD5 (dopamine receptor D5)
- SCN5A (sodium voltage-gated channel alpha subunit 5)
- NOS3 (nitric oxide synthase 3)
- KCNK12 (potassium two pore domain channel subfamily K member 12)
- TRPM8 (transient receptor potential cation channel subfamily M member 8)
- ACE (angiotensin I converting enzyme)
- TNF (tumor necrosis factor)
- CACNA1C (calcium voltage-gated channel subunit alpha1 C)
- F5 (coagulation factor V)
- EDNRA (endothelin receptor type A)
- DRD4 (dopamine receptor D4)
- CACNA1E (calcium voltage-gated channel subunit alpha1 E)
- COMT (catechol-O-methyltransferase)
- SLC6A4 (solute carrier family 6 member 4)
- KCNS3 (potassium voltage-gated channel modifier subfamily S member 3)
- CTLA4 (cytotoxic T-lymphocyte associated protein 4)
- MTHFR (methylenetetrahydrofolate reductase)
- MEF2D (myocyte enhancer factor 2D)
- KCNB2 (potassium voltage-gated channel subfamily B member 2)
- HTR2A (5-hydroxytryptamine receptor 2A)
- ANK3 (ankyrin 3)
- GRIA1 (glutamate ionotropic receptor AMPA type subunit 1)
- CCR2 (C-C motif chemokine receptor 2)
- HLA-DRB1 (major histocompatibility complex, class II, DR beta 1)
- PHACTR1 (phosphatase and actin regulator 1)
- TGFBR2 (transforming growth factor beta receptor 2)
- LTA (lymphotoxin alpha)
- KCNE2 (potassium voltage-gated channel subfamily E regulatory subunit 2)
- CACNA1A (calcium voltage-gated channel subunit alpha1 A)
- GABRE (gamma-aminobutyric acid type A receptor subunit epsilon)
- IL6 (interleukin 6)
- ATP2C2 (ATPase secretory pathway Ca2+ transporting 2)
- CLIC5 (CLIC family member 5)
- DRD1 (dopamine receptor D1)
- VDR (vitamin D receptor)
- PRDM16 (PR/SET domain 16)
- ESR1 (estrogen receptor 1)
- F2 (coagulation factor II, thrombin)
- CACNB2 (calcium voltage-gated channel auxiliary subunit beta 2)
- MAOA (monoamine oxidase A)
- IL1A (interleukin 1 alpha)
- KCNQ3 (potassium voltage-gated channel subfamily Q member 3)
- APOE (apolipoprotein E)
- GABRQ (gamma-aminobutyric acid type A receptor subunit theta)
- KCNK2 (potassium two pore domain channel subfamily K member 2)
- LRP1 (LDL receptor related protein 1)
- SCN9A (sodium voltage-gated channel alpha subunit 9)
- HTR1B (5-hydroxytryptamine receptor 1B)
- DRD2 (dopamine receptor D2)
- DRD3 (dopamine receptor D3)
- HLA-DQB1 (major histocompatibility complex, class II, DQ beta 1)
- ASTN2 (astrotactin 2)

Gene list: Migraine without Aura
A migraine that is characterized by migraine headaches that are not accompanied by an aura. (Human Disease Ontology, DOID_12783)
